# absent lens

Organism: Xenopus laevis
Source: Xenbase phenotype annotations

Absence of lens.

Genes whose perturbation gives this phenotype (3):
- pax6.S (paired box 6 S homeolog): CRISPR PMID:31872467
- pax6.L (paired box 6 L homeolog): CRISPR PMID:31872467
- cd63.L (CD63 molecule L homeolog): morpholino injection PMID:33274331

Identifier: XPO:0125197
Synonyms: missing lens
